Gene set: Dyspnea
Species: Homo sapiens
Database: Harmonizome dataset CTD Gene-Disease Associations
Description: Difficult or labored breathing. (Human Phenotype Ontology, HP_0002094)
Link: http://ctdbase.org/detail.go?type=disease&acc=MESH:D004417
Set type: disease
Association: gene-disease associations by manual literature curation
Measurement: association by literature curation

Genes (1119):
NPPB, TNF, CASP3, BCL2, IL6, IL1B, FOS, BAX, ABCB1, VEGFA, IFNG, CYP3A4, NOS2, CAT, JUN, RELA, MAPK3, IL10, CXCL8, CASP9, MAPK1, TGFB1, PTGS2, CCL2, TP53,
SOD2, IL4, FAS, MMP9, CASP8, MPO, NFKBIA, NFKB1, EDN1, ADRB2, AKT1, AGT, CYP2D6, CDKN1A, CYP1A1, DDIT3, NR3C1, IL1A, SLC22A2, BDNF, CYP2C9, ALB, DUSP1, CCND1, CSF2,
BCL2L1, GSTP1, ABCC4, NR1I2, REN, EGR1, FGF2, STAT3, CCL3, TIMP1, ABCG2, TNFSF10, HMOX1, GADD45A, ICAM1, NPPA, SLC22A1, MYC, CYP1A2, GPX1, ABCC3, EGFR, CLU, IL2, SOD1,
IGF1, FN1, CYP1B1, CASP7, CYP3A5, NOS3, PLAT, POMC, PARP1, PRL, VCAM1, SPP1, PCNA, SLC22A3, G6PD, CASP1, HSPA5, GJA1, MAOA, F3, KCNH2, PLA2G4A, ALDH1A1, TNFRSF1A, HIF1A,
MMP2, TAC1, BCL2L11, GAPDH, TNFRSF10B, MAPK8, ABCC2, GFAP, RB1, NPY, GSTM1, CYCS, SGK1, BIRC5, ODC1, CTSB, CALCA, CREB1, ABCC1, AKT2, ITGA2, COL1A1, BID, PTGS1, CFLAR,
PPARG, GSK3B, VIM, TGFB2, MCL1, BAK1, XIAP, MAPK14, CES2, STAR, MDM2, UGT1A1, CDKN1B, TH, INS, CD44, VEGFC, GDF15, CTNNB1, CRH, IL13, GNAS, FASLG, NR4A1, PRDX2,
GSR, SLC22A5, HSPB1, BNIP3, POR, CASP6, CAV1, GAD1, CYP2E1, APAF1, THBS1, NFE2L2, PPARA, ADRB1, MAPK9, CXCL1, IL18, IL5, CCNA2, NR1I3, PRKCD, SERPINE1, CDK2, IL12B, ATF3,
ABCB11, F2, PPP1R15A, NQO1, EIF4EBP1, HSPD1, BIRC3, PRKCA, IL12A, HBEGF, FSHB, HMGCS1, MGMT, NGF, MAP2K1, ID2, ACTA2, GRIN1, CPT1A, CD40LG, PENK, S100A4, LEP, TYMP, CYP2B6,
TIMP2, APP, BBC3, SELL, CYP2C19, APOE, AIFM1, ACHE, ASNS, PLAU, CEBPB, PECAM1, SLC2A3, AR, SLC22A7, FOSB, KDR, CCNB1, CDK4, FASN, CDK1, HSPA1A, CDH1, GSTM2, IKBKB,
CXCR4, CXCL10, CCND2, SELP, LCN2, ATF4, EGF, SERPINB2, CDK5, UNG, CCNG2, PRKCE, CYP11A1, H2AX, MAOB, CA2, PRKCB, ITGB1, GPX2, PPP3CA, STAT1, GCG, SLC1A2, CYBB, HBB,
ALDOA, TLR2, MAP2K2, RGS4, GH1, CCN1, GAST, ESR1, EIF2AK3, GAL, CCND3, NOS1, GRIA1, NTS, BNIP3L, PLCB1, IGFBP3, EDNRB, OXT, IL1RN, CCL5, CCL4, CASP4, LPL, ADRB3,
CDC25A, LHB, NUPR1, SAT1, S100A9, CAMK2A, HSPA8, BTG2, CHEK1, TNNI3, CASP2, JAK1, JUNB, ERP29, ARF1, CD36, CD14, DRD2, TNFAIP3, PHLDA2, DDIT4, TLR4, MMP3, S100A8, RPS6KB1,
FOSL1, ATP1A1, EPO, RHOA, TFRC, ADM, CKB, CP, CREM, SCD, TAP1, CCNG1, RBPMS, AHR, PPARGC1A, TNFRSF1B, SLC29A1, ISG15, TYMS, NRP1, KRT8, CSF3, SRXN1, DPYD, SST,
LOXL2, MT2A, CCR5, COMT, INSIG1, CHEK2, LDLR, TRAF2, GSTT1, UCP1, CNR1, CXCL2, TAT, CAPN2, MMP13, CYP2C8, PSMB3, GUCY1B1, PAICS, TMEM97, AVP, SLC2A1, XBP1, ERBB2, E2F1,
GRIA2, DKK1, LOX, NR0B2, CCN2, DFFA, SPARC, GSTM3, GCLM, INHBE, EPHX1, PRKCI, JUND, TOP2A, ATM, RPS6, SFTPB, C3, HTR2C, PDGFRB, IL23A, PDCD4, CDKN2C, LTF, ALDH3A1,
HSPA4, PPP2CA, ARG1, ATP2A2, XDH, PTGES, LDHA, CD40, CTSD, ACO2, THY1, COL1A2, HSP90AA1, VLDLR, DHCR24, XRCC5, ECHS1, ALDH2, PTK2, KRT18, BIK, DIABLO, NEFL, TGFA, ECI1,
DUSP6, NEFH, PDE4B, SDC2, KLF4, GSN, G0S2, ERBB4, IER3, RAF1, GSTA1, IGF2, ANXA1, CYP19A1, HRK, PRDX6, GCLC, ARL6IP5, THRA, SLC2A4, CCNE1, BRCA1, CCL11, GOT1, GPX4,
EIF4G1, ME1, CDKN1C, HSP90B1, MBP, DCXR, TP53INP1, EFNA1, NCF1, PHYH, PRKACA, PDLIM7, SLC16A1, FBXO32, SLC22A8, ASS1, CTSL, MMP1, SLC22A6, FGFR2, PCK2, ARC, GRM1, FDFT1, FOXO3,
CFTR, HGF, MME, EGR2, ADORA1, PTEN, SLC18A2, TJP1, ABCC5, RARB, TXN, UGT1A6, CAMK2D, SNAP25, CREBBP, PPP1R1B, PPP1R2, TF, SCARB1, GATA3, WIPI1, ACE, GJB1, HTR3A, PMP22,
SQSTM1, CAMK2B, GNAI2, PTPRC, SCNN1A, UCHL1, PSAT1, CD38, MAP2K6, GABRA1, CX3CL1, DNAJB4, NR3C2, ASAH1, TNFSF9, PKM, STMN1, GAMT, STAT6, IL3, FABP5, DBH, VIP, ANXA2, EPHX2,
ALAS2, RFC3, SERPINE2, NUCLEOLIN, CYP26A1, PLK1, ACACA, GHR, TERT, FABP1, IGFBP2, GRINA, FADS2, CACNA1A, PPP1CB, TSHB, NTRK2, VASP, RRM2, BTG1, LIF, BECN1, SIRT1, ADCY8, REL,
PLIN2, HDAC3, TCF7L2, BMF, MGST1, ETS2, LAMC2, VCL, NDRG2, TFAP2A, ASL, EIF3A, CD4, COL3A1, NOX4, GPX3, CANX, POU5F1, AKAP12, CKM, MSMO1, HSPA1B, PPP2CB, NR6A1, ITGA5,
DRD1, MTHFD2, RPSA, CAPN1, CRP, DLG1, PHLDA1, TXNRD1, AREG, KCNA1, CDKN2A, GRIN2B, INHBA, SNCA, EIF5, NRG1, FGFR1, KCNJ2, CCNF, TAGLN, ENO1, TKT, HDC, CASP12, PDIA3,
RRAS2, PLAUR, TRIB3, MYL9, ELK1, EIF2A, BAD, NBN, SHMT1, PGRMC1, PDPK1, UQCR11, ANXA4, ABCC6, SP1, MAP2, PFKFB3, NME1, EIF4A2, PRKCZ, PTN, IL1R1, MED13L, NGFR, HERPUD1,
SERPINB5, EPOR, IRF9, GADD45G, NTF3, PMAIP1, G6PC1, TMSB4X, RRM2B, TPD52, CAMK4, CYP2S1, HLA-F, THNSL2, KDM4B, UCP2, IGFBP4, PPARD, PLCG1, IFITM1, PIK3R1, LGALS3, PGR, IL11, EP300,
DUSP5, SH3GLB1, MFN2, GRIK2, AKR1C3, SCG2, CCL20, OGT, ANKRD1, BACH1, TUBA4A, GDNF, CEBPD, ADIPOQ, HSD11B1, BTG3, PDGFB, FDXR, ARRB2, RGS2, PKLR, GSTO1, PER2, SLC30A1, NUSAP1,
HADH, HTR1D, ASIC2, COL14A1, SERPINA3, TRADD, EEF1G, DEPP1, NINJ1, TIMP3, MCM4, HTR1A, TNFRSF11B, BAG3, MT-CO1, MT3, CALB1, PAWR, ACTG2, PLA2G1B, HSD11B2, CDC20, SLC5A5, GAP43, MCM5,
CYBA, ID3, GDPD3, CPN1, PTCH1, DNAJA1, MYH7, MT1A, TPI1, FADD, CSNK2A1, ADCY6, DUSP10, CDKN3, BIRC2, CXCL5, DRD5, ABCA1, LIPE, ENC1, DNMT1, ANGPTL4, IRS1, RELN, MAP2K3,
MIR21, COX6A1, TXNIP, HSPA1L, GABRB3, ENPP2, SYN2, TANK, OAS1, AKR7A3, HMGB2, ATP7A, FGF9, RTN4, FOXO1, IL2RA, PF4, TFDP2, ATF5, MKI67, C1QBP, PPM1B, PPM1A, HRH1, ITGB4,
PYGL, UBE2C, NDRG1, SLC22A9, EGR3, H4C3, PDCD5, CYC1, VCAN, SELE, FDPS, MCM6, AURKA, GRIN2A, SLC1A5, EIF4B, HSPE1, HSP90AB1, APOA1, PON1, TGIF1, HNRNPA1, RAPGEF4, CTTN, NDUFV2,
SLC31A1, SLC27A2, BRAF, FAAH, DNAJB1, CYB5A, FMO1, F2R, ALOX5AP, MMP14, WT1, LCAT, RBL2, SYT4, LGALS8, SFXN1, ST13, GZMA, CAPRIN1, ALAS1, TK1, FLT1, DMD, FKBP5, DSC2,
MXI1, MAD2L1, ABCB4, SOD3, BMP4, CD74, HRAS, CMBL, SLC15A1, CASP10, TCF4, PROC, DHFR, CALM2, HPN, CDA, BASP1, NETO2, EFNB3, EPCAM, IGFBP5, WEE1, STAT5B, ENPEP, COL4A2,
MIF, ESR2, S100A10, LMNB1, SLC19A1, ARPP21, METRN, EDNRA, GLDC, TRIM2, CHI3L1, SRGN, RAD50, CDK6, SLC23A2, KLF5, CTNNA1, MMP7, SPON1, DPYSL2, STC2, BSG, NME2, CELF2, ILK,
BDKRB2, RPL4, HCN4, CXCL12, MT1X, COX5A, SLCO2A1, PRKACB, KMT2A, LAMC1, SORL1, F8, BGN, GJB2, DNMT3B, ALDOC, CALR, SUV39H1, FGF1, PVALB, CCT2, GFRA1, ATP6V1A, GAS1, FOSL2,
PLG, PTK2B, NPTXR, BCL2L2, ARHGAP9, CHRNA4, AS3MT, TDO2, PATJ, ACO1, KIT, GSTA4, RAD51, RPS6KA1, IER5, CALM1, CEBPA, AGTR1, EEF1A1, GRIK5, KCNAB1, MDK, ECH1, MARCKS, NCF2,
S100B, CSF1, VDAC1, CMPK1, ARNT, MAP1B, YWHAG, NQO2, ADK, ELF3, KNG1, PRKAA1, PTP4A1, YBX1, RGS17, PDE10A, RASGRF1, PCCB, RPS14, CCKBR, HSD17B4, NR2F1, MTOR, ITGB3, AOC1,
SLC16A3, SRM, BCL6B, PLXNB2, PRDX1, SLC7A11, PIK3CA, CTNNBIP1, SLC6A3, MT1E, CSRP1, ADRA1B, HMGCR, ADCY9, EPHA4, FGR, KIF3A, MAP3K4, NPTX2, VAMP1, GRB7, FGG, SRC, DDC, ERCC2,
BAG1, PSMA4, APCS, MAL, TNFRSF10A, PSMB4, ELN, CIDEA, CCNB2, UROD, TDRD7, TBX21, NDUFS8, HSF1, CDC25B, UGT1A3, NKAIN1, ACADL, POSTN, ALOX15, EPAS1, MT-CO3, PLPP2, GPM6A, MAP2K4,
SLC25A4, HTRA1, HSD3B2, HDAC1, SLC22A4, NAP1L1, BHLHE40, MAP3K12, CTBP2, GALK1, BCL3, GRIA3, NR2F2, SLC1A4, DRD3, ATF2, CDC6, FANCC, SULT1A1, CD34, IFI6, APOD, AK4, ARRDC3, PARK7,
DHRS7B, ACVR1B, CITED2, LSS, CRYAB, ITPR1, S100A11, COL6A3, SOCS1, F12, PLP1, ST3GAL6, ATG7, LYPLA1, INA, SLC10A1, PFKP, KCNMA1, KLHL24, MCM10, SPTAN1, UGT2B17, LMNA, GABRG2, HPGD,
AKR1B1, TFF1, COX6C, NDUFAB1, ARHGEF3, MYO6, YWHAE, DGAT1, CCR1, SLC40A1, AKR1C2, GGT1, TERF1, PPP4C, CNNM2, MAP1LC3B, TRH, CYP3A7, LEF1, FHL1, TTK, KRAS, IGFBP1, SOS1, CHGA,
PSMA6, PGK1, CBR1, MAPT, BLVRB, ACAT1, MYH6, IDI1, SREBF1, ADRA2C, IL4R, KCNA5, UBA52, SLC4A2, ITGB2, GNA12, CCNH, CD151, SLC67A1, CDC7, C7, AQP4, CRHBP, CLCN4, GPT,
CCNE2, GABRA4, EHMT2, CD52, HMGCS2, APOH, UBE2N, RRAS, RIDA, NPPC, PTPRG, DTYMK, RND3, MCM7, CTH, PRKD3, KCNK1, DMAC2L, ATP5F1E, FZD4, TJP2, LMO7, RHOQ, ARHGEF7, PER1,
LBP, PIR, ATRX, KITLG, SLC2A2, ATP5PD, MMUT, PLPP1, SCNN1G, RPL3, HPCAL1, CFD, CTSK, HTR1B, COL18A1, MYCN, DBI, FGF7, SLC3A2, ADA, IRF1, GATA4, TMEM123, TAGLN3, FZD3,
FRAS1, ATP5PO, CARTPT, PPBP, FZD1, FCGR2B, ERRFI1, RANBP1, DLC1, HSDL2, PDGFA, AKR1C1, NFKB2, HMMR, NEFM, LITAF, NEDD9, CHAC1, SLC1A3
